Organism: Homo sapiens
Source: Harmonizome dataset COSMIC Cell Line Gene CNV Profiles
Set type: cell line
Association: gene-cell line associations by copy number variation of gene across cell lines
Measurement: copy number variation by microarray

High copy number (451):
MIR152, CDK5RAP3, COPZ2, PRR15L, PNPO, SP2, MRPL27, NGFR, XYLT2, MIR1203, CBX1, SPOP, NXPH3, SLC35B1, NFE2L1, LRRC59, EME1, SNX11, PHB1, DLX3, SAMD14, DLX4, SGCA, PPP1R9B, H1-9P,
MAP2K6, COL1A1, ITGA3, TMEM92, LOC284080, PDK2, FAM117A, GNGT2, ZNF652, PHOSPHO1, TAC4, ABI3, KAT7, FLJ40194, IGF2BP1, TCEA2, MIR647, UCKL1-AS1, HOXB5, HOXB3, HOXB8, HOXB4, HOXB7, DNAJC5, MIR10A,
NPBWR2, KCNJ2-AS1, ZNF512B, RGS19, LIME1, ARFRP1, UCKL1, B4GALNT2, SOX18, SAMD10, KCNJ16, OPRL1, PRPF6, MIR941-1, ZGPAT, MIR941-3, ABHD16B, TPD52L2, GIP, MIR1914, ZBTB46, SLC2A4RG, C20orf204, SNF8, TNFRSF6B,
RTEL1-TNFRSF6B, HOXB6, HOXB-AS3, HOXB1, HOXB13, ATP5MC1, ARC, LOC653653, HOXB2, STMN3, HOXB9, UBE2Z, TTLL6, CA4, MIR3185, SKAP1, CHD6, ADGRB1, CALCOCO2, KCNJ2, HOXB-AS1, MIR196A1, RTEL1, MIR4472-1, MIR4737,
THEM6, LINC00051, SLURP1, HEATR6, LYNX1, GEM, PSCA, LYPD2, LY6K, TSNARE1, TBC1D3P1-DHX40P1, LOC100288181, RAD54B, FSBP, LY6D, SLCO4A1, JRK, CDH17, PDP1, MIR378D2, CYP11B1, GML, VIRMA, ZNF252P-AS1, RBM12B,
MTRNR2L3, SLC33A2, LY6E, CRMA, RNF19A, LY6E-DT, RBM12B-AS1, LRRC24, CIBAR1, MIR4325, CDC42P3, MIR1-1, GPT, COMMD5, LY6S-AS1, ARHGAP39, ZNF7, CIBAR1-DT, LRRC14, SLEAR, TMEM67, ZNF250, ZNF251, LOC100288748, KCNS2,
POLR2K, TMED10P1, MIR1-1HG, ZNF517, ZNF252P, SPO11, RPL8, MIR133A2, RECQL4, PTPRT, MIR661, RAE1, SPAG1, ZNF16, ZNF34, C8orf82, RBM38, PPP1R16A, STK3, PARP10, ADRM1, YWHAZ, OSBPL2, BMP7, CPSF1,
MIR5095, MIR4471, SLC39A4, INTS8, RTF2, MIR3151, ANKRD46, OSR2, FAM209A, PLEC, MIR4758, FBXO43, CTCFL, CATSPERQ, ESRP1, LINC02906, PCK1, ZBP1, RGS22, PABPC1, ZFTRAF1, COX6C, RPS21, SCRT1, FAM209B,
SNX31, GATA5, FOXH1, KIFC2, SLC52A2, MIR939, VPS28, DPY19L4, GCNT7, FZD6, TRIQK, MIR1234, CABLES2, TONSL, ADCK5, RBBP8NL, LAMA5, BAALC, FBXL6, MIR3150B, CCNE2, SLC25A32, MIR875, TP53INP1, RIPK2,
MIR3150A, LINC00494, RUNX1T1, TFAP2C, AURKA, NDUFAF6, CTHRC1, ARFGEF2, KCNB1, PMEPA1, USP32, FLJ46284, ATP6V1C1, CSE1L, KLF10, MIMS2, EDN3, PREX1, MIR599, ZNF706, DDX27, GNAS, NELFCD, STX16, NACA4P,
OSGIN2, NCALD, STAU1, TUBB1, PRELID3B, MIR4661, OTUD6B, SLC7A13, RMDN1, ZNFX1, SNORD12C, SNORD12B, RRM2B, WWP1, CTSZ, ATP5F1E, CASS4, DCAF13, CSTF1, ZFAS1, UBR5, PSKH2, AZIN1, PTGIS, SLMO2-ATP5E,
NPEPL1, ATP6V0D2, SNORD12, MIR5680, ZNF831, REXO1L2P, GNAS-AS1, PIP4P2, NBN, SLC26A7, CALB1, MIR298, MIR296, DCAF4L2, VPS13B, B4GALT5, ODF1, LINC00534, DECR1, SULF2, GRHL2, MC3R, MIR645, DPYS, KCNG1,
IMPA1, BCAS4, LRP12, MOCS3, CNBD1, CHRAC1, DPM1, DCSTAMP, CHMP4C, SLC10A5, PARD6B, ZFAND1, DENND3, SNX16, FABP9, AGO2, ADNP, PMP2, RIPOR3, FABP12, FABP5, FABP4, KCNK9, PTPN1, RIMS2,
SALL4, ATP9A, PAG1, TRAPPC9, NFATC2, ZNF704, PTK2, CBLN4, ZFPM2, ABRA, OXR1, ZFP64, DOK5, MIR4756, RAD21-AS1, UTP23, CYP24A1, CDK12, RAD21, MIR3610, TSHZ2, SUMO1P1, AARD, BCAS1, ZNF217,
EIF3H, PFDN4, NEUROD2, LINC00536, SLC30A8, PPP1R1B, STARD3, TCAP, PNMT, PGAP3, ERBB2, MIEN1, EXT1, MIR5194, GRB7, ASAP1-IT1, MIR4728, ASAP1, IKZF3, CYRIB, ZHX2, DERL1, SACK1A, SAMD12, SACK1A-AS1,
GSDMC, MIR4663, C8orf76, KLHL38, RNF139, MTBP, FBXO32, ATAD2, ZHX1, TYW2, HAS2-AS1, NTAQ1, SNTB1, HAS2, MTSS1, NDUFB9, TATDN1, ANXA13, TMEM65, MRPL13, FAM91A1, FER1L6-AS1, COL14A1, SNORA31, ZNF572,
FER1L6, WASHC5, SQLE, NSMCE2, TRIB1, CCDC26, SNORA25, NCOR1, ADORA2B, ZSWIM7, TTC19, SEPTIN14P20, PCMTD2, MYT1, PCAT1, C8orf33, CYP11B2, WDR97, MROH1, CYC1, SPATC1, GPAA1, MAF1, GRINA, BOP1,
HSF1, EXOSC4, OPLAH, DGAT1, SHARPIN, MIR1206, LRRC69, SCARNA20, CA2, CA3, MIR1205, MIR1207, MIR1208, TMEM64, CA13, MMP16, CA1, NECAB1, SNORD77, LINC02912, CCAT1, POU5F1B, CSMD3, TRPS1, MIR1204,
PVT1

Gene list: HCC1419
disease: primary ductal carcinoma (Cell Line Ontology, CLO_0003636)
